Disease: autosomal recessive intellectual developmental disorder 2
Species: Homo sapiens
Database: Alliance of Genome Resources disease annotations
Description: An autosomal recessive intellectual developmental disorder that has material basis in homozygous mutation in the gene encoding cereblon (CRBN) on chromosome 3p26.
Identifier: DOID:0081178
Synonyms: CRBN-related condition; INTELLECTUAL DISABILITY, AUTOSOMAL RECESSIVE 2; Mental Retardation, Autosomal Recessive 2; mental retardation, autosomal recessive 2A; MRT2; MRT2A
Parent terms: is a autosomal recessive intellectual developmental disorder
Evidence codes: IAGP association of genotype and phenotype

Associated genes (1):
- CRBN (cereblon): implicated, IAGP
